Set: HP_PROLONGED_BLEEDING_AFTER_DENTAL_EXTRACTION
Species: Homo sapiens
Database: MSigDB 2026.2.Hs, Human Phenotype Ontology
Description: Prolonged bleeding after dental extraction. Prolonged bleeding post dental extraction sufficient to require medical intervention. [https://orcid.org/0000-0002-0736-9199, https://orcid.org/0000-0002-7744-1790]
Exact source: HP:0006298

Members (29):
ACTN1, APOLD1, DTNBP1, F10, F11, F13A1, F13B, F2, F5, F7, F8, FGA, FGB, FGG, GFI1B, GP1BA, GP1BB, GP9, ITGA2B, ITGB3, LMAN1, MCFD2, RASGRP2, SERPINE1, TPM4,
TRPM7, TUBA8, TUBB1, VWF
